# PMC7572916-mmc5.xlsx-1_Prevalence-RGS_PITX2

Organism: Homo sapiens
Source: Harmonizome dataset Rummagene Transcription Factor Associations 2026
Set type: transcription factor
Association: gene-transcription factor associations from automated text-mining of biomedical literature
Measurement: association by text-mining

Genes (20):
- RGS1 (regulator of G protein signaling 1)
- RGS10 (regulator of G protein signaling 10)
- RGS11 (regulator of G protein signaling 11)
- RGS12 (regulator of G protein signaling 12)
- RGS13 (regulator of G protein signaling 13)
- RGS14 (regulator of G protein signaling 14)
- RGS16 (regulator of G protein signaling 16)
- RGS17 (regulator of G protein signaling 17)
- RGS18 (regulator of G protein signaling 18)
- RGS19 (regulator of G protein signaling 19)
- RGS2 (regulator of G protein signaling 2)
- RGS20 (regulator of G protein signaling 20)
- RGS21 (regulator of G protein signaling 21)
- RGS3 (regulator of G protein signaling 3)
- RGS4 (regulator of G protein signaling 4)
- RGS5 (regulator of G protein signaling 5)
- RGS6 (regulator of G protein signaling 6)
- RGS7 (regulator of G protein signaling 7)
- RGS8 (regulator of G protein signaling 8)
- RGS9 (regulator of G protein signaling 9)

Study: PMC7572916
